microRNA set: GO0008180 signalosome
Species: Rattus norvegicus
Database: miEAA, miRWalk GO mature

microRNAs (1):
rno-miR-1-3p
